Organism: Homo sapiens
Source: Harmonizome dataset GO Biological Process Annotations 2025
Set type: biological process
Association: gene-biological process associations from curated gene annotations
Measurement: association by literature curation

Genes (7):
CPT1C, CPT2, CROT, CPT1B, BHMT2, CPT1A, BHMT

Gene list: amino-acid betaine metabolic process
The chemical reactions and pathways involving any betaine, the N-trimethyl derivative of an amino acid. (Gene Ontology, GO_0006577)
Link: http://amigo.geneontology.org/amigo/term/GO:0006577
